Organism: Rattus norvegicus
Source: Alliance of Genome Resources disease annotations
Evidence codes: IAGP association of genotype and phenotype

Associated genes (1):
- Vkorc1 (vitamin K epoxide reductase complex, subunit 1): implicated, IAGP PMID:14765194

Further genes annotated to more specific terms (1):
- F9 (coagulation factor IX)

Disease: warfarin sensitivity
An inherited metabolic disorder that is characterized by a low tolerance for the drug warfarin.
Identifier: DOID:0080666
Synonyms: coumarin sensitivity
Parent terms: is a autosomal dominant disease; is a inherited metabolic disorder
Child terms with annotated genes: X-linked warfarin sensitivity (1)
